Organism: Candida dubliniensis CD36
Source: Gene Ontology annotations
Aspect: biological process
Evidence codes: IMP mutant phenotype

Genes annotated directly (1):
- CRZ1 (DNA-binding transcription factor): acts upstream of or within, IMP PMID:21531874

GO term: thigmotropism
The movement of an organism, or part of an organism, such as leaves or tendrils, in response to a touch stimulus, usually toward or away from it.
Identifier: GO:0009652
Parent terms: is a tropism; is a response to mechanical stimulus
